germarium-derived egg chamber formation
Drosophila melanogaster, Gene Ontology annotations

Construction of a stage-1 egg chamber in the anterior part of the germarium, from the progeny of germ-line and somatic stem cells. An example of this is found in Drosophila melanogaster.

Identifier: GO:0007293
Parent terms: is a developmental process involved in reproduction; is a anatomical structure formation involved in morphogenesis; part of oogenesis
Child terms with annotated genes: female germline ring canal formation (12); germarium-derived oocyte differentiation (32); germarium-derived female germ-line cyst encapsulation (9); oocyte localization involved in germarium-derived egg chamber formation (14); ovarian fusome organization (17); germarium-derived female germ-line cyst formation (25)
Aspect: biological process
Evidence codes: IGI genetic interaction; IMP mutant phenotype

Genes annotated directly (27):
- Csk (C-terminal Src kinase): involved in, IMP PMID:16775001
- sosie (sosie): involved in, IMP PMID:23213377
- enc (encore): involved in, IMP PMID:8565840
- vas (vasa): involved in, IMP PMID:16630817
- Rab6 (Rab6): involved in, IMP PMID:17329360
- Dg (Dystroglycan): involved in, IMP PMID:19250553
- Nup44A (Nucleoporin at 44A): involved in, IMP PMID:25512509
- Inx2 (Innexin 2): involved in, IMP PMID:22001874
- armi (armitage): involved in, IMP PMID:24946235
- N (Notch): involved in, IMP PMID:11493544
- CycJ (Cyclin J): involved in, IGI with aub PMID:24946235; IGI with piwi PMID:24946235
- Pi4KIIIalpha (Phosphatidylinositol 4-kinase III alpha): involved in, IMP PMID:24413170
- fng (fringe): involved in, IMP PMID:11034906; IMP PMID:11493544
- Nprl2 (Nitrogen permease regulator-like 2): involved in, IGI with mio PMID:25512509; IGI with Nup44A PMID:25512509
- Src64B (Src oncogene at 64B): involved in, IMP PMID:16775001
- del (deadlock): involved in, IMP PMID:16616913
- slmb (supernumerary limbs): involved in, IMP PMID:15857915
- Nprl3 (Nitrogen permease regulator-like 3): involved in, IGI with mio PMID:25512509; IGI with Nup44A PMID:25512509
- Smurf (SMAD specific E3 ubiquitin protein ligase): involved in, IGI with fu PMID:21145463; IGI with tkv PMID:21145463
- egh (egghead): involved in, IMP PMID:9012507
- mir-124 (mir-124 stem loop): involved in, IMP PMID:38512963
- sqd (squid): involved in, IMP PMID:16291786
- BicD (Bicaudal D): involved in, IMP PMID:11254350
- mio (missing oocyte): involved in, IMP PMID:25512509
- Cul5 (Cullin 5): involved in, IMP PMID:20140218
- brn (brainiac): involved in, IMP PMID:9012507
- fu (fused): involved in, IMP PMID:12163413

Further genes annotated to more specific terms (76):
Pdcd4, mTor, Rab11, bam, Pen, rngo, aPKC, Dcr-1, nsl1, nclb, Cdk1, Act87E, spn-A, CSN1b, Act57B, CSN5, Hus1-like, Lis-1, Btk, Delta, MESR4, hts, spn-D, dap, alpha-Spec,
Nost, Dhc64C, Mettl3, cpa, Act5C, otu, asp, Apc2, 14-3-3epsilon, Hsp60C, Iml1, mus301, mei-P26, pcs, ranshi, NHP2, arm, jvl, AGO1, par-1, Act42A, Sxl, CSN7, shg, Scm,
Cip4, cher, drosha, baz, pasha, Cortactin, 14-3-3zeta, Myt1, Stat92E, spn-B, flw, Apc, kel, chb, cuff, egl, tsu, CSN3, alien, Fmr1, nudE, Rbfox1, Sce, ph-p, piwi,
spn-E
